# Splat_361, allen brain

Organism: Homo sapiens
Source: Human Reference Atlas ASCT+B tables
Organ: allen brain
References: Siletti, Kimberly et al. 2022. "Transcriptomic diversity of cell types across the adult human brain." bioRxiv. https://doi.org/10.1101/2022.10.12.511898; https://doi.org/10.1101/2022.10.12.511898

Gene markers (3):
GATA3, SIX3, TAC1

Located in: brain
